# OVOL1 (ovo like transcriptional repressor 1)

Organism: Homo sapiens
Source: ChEA3 tissue library, upper GI
Content: genes co-expressed with the factor in samples of this tissue

Co-expressed genes (300):
ALDH3B2, CPEB2, MALL, FAM25G, FMO2, MUC22, CCDC150P1, RP11-727A23.1, CALML3, GPR78, FDPSP7, HCG22, MAL2, C3orf80, RP11-27I1.4, CYP4F29P, RP11-23J9.7, LDHAL6B, MT1X, CDRT15, FAM25BP, RP11-236F9.2, SNX18P26, CLCA3P, TUBA3D,
AC096579.13, ZBTB32, FXYD6-FXYD2, CYP4F25P, GAPDHS, CTC-250P20.2, RP11-50E11.2, NUP210P3, BMS1P3, TRIM17, KRT37, RP11-55J15.2, TSSK1B, RP11-495P10.10, SULT1A3, RP11-100G15.12, NLRP3P1, KRT18P7, TRGV5, AC093724.2, AC027682.1, IFNWP19, CTD-2575K13.6, LDC1P, PCBP2P1,
CLDN34, CTD-2547E10.6, DUXAP8, LGALS9B, XXBAC-BPG181B23.6, PRSS51, TSSK2, SYT14P1, RP11-274B21.13, RP11-141C7.5, MED28P7, RP11-58C22.1, RP11-73B2.6, RP11-369J21.13, RP11-84A14.6, RP11-303G3.6, PRR13P1, IGHE, GPR79P, AL450992.6, RP11-392E22.5, EIF4BP2, AC010642.2, RNF2P1, XXBAC-BPG32J3.20,
RP3-465N24.5, SPDYE18, TUBA3E, FAM91A3P, RP11-343C2.9, DPPA2P4, OR5BK1P, AC010547.9, AC018804.6, SAA2-SAA4, SAA4, RP11-69H7.2, CYP4A26P, C5orf67, CTD-2285G11.1, AC003958.1, KRT41P, TP53TG3D, PDZK1P1, GRIFIN, BMS1P7, TRBV27, AGAP13P, RP11-885B4.2, AP002884.2,
AQP2, PPP1R2P1, RP11-403I13.9, RP11-690I21.3, NBPF7P, RPL23AP1, SPDYE2B, SIGLEC22P, ACOT6, MRPS6P2, TRGV2, RP11-262H14.11, WHR1B, RP11-404P21.9, AC007272.3, RP11-1036E20.7, MT1DP, AP005242.1, RP11-157L3.6, RP11-23J9.6, AC131097.4, CH17-478G19.2, ANKRD20A17P, HHATL, RP11-1221G12.2,
AC114737.3, DDIT4L, KRTAP5-2, IFITM4P, NBPF5P, OR7E28P, CATSPERZ, SPTLC1P1, RP3-511B24.5, TBC1D3B, IGKJ2, OR8T1P, HNRNPA1P7, RP11-508N22.9, RBMY2CP, RBMY2DP, UBE2L4, ANTXRLP1, HPD, PGBD4P3, RP11-403P17.5, IMPA1P1, RP11-96A1.4, DEFB109B, RP11-702H23.2,
RP11-15B24.3, ANTXRL, RBMY2BP, IGKJ1, RP11-645C24.4, RP11-132M7.2, TMSB4XP6, RP11-403F21.4, RP11-231I13.2, ADAM21, CDRT15P1, AC004381.8, OR6E1P, OR52V1P, CBR3, RP11-193F5.4, OR1H1P, REG3G, IGHGP, RP11-119F19.4, OOSP1, CPO, OR5E1P, BP-2171C21.2, IGKJ4,
TPBGL, MYBPC1, RP5-1173I20.1, TRGV1, PARP4P3, UBE2L2, RPL29P23, OR5BA1P, PFN1P10, RP11-346M5.1, IL9RP3, OR5BT1P, VENTXP6, GCSHP3, CTD-2313N18.7, SFTA3, RP11-192N10.2, AC007389.1, FRG2KP, RAB40AL, SPATA20P1, RNY4P13, ST3GAL1P1, ACTG1P10, TTN,
FAM25C, SIGLEC6, AC073464.7, RP11-723O4.3, RP11-65N13.6, PKD1L3, AC144568.4, FAM90A12, RP11-403I13.4, C3orf85, RP11-402G3.5, KCNK4, RP11-119D9.4, SPINK7, BMS1P21, RP11-250H24.2, CYP27B1, CSPG4P13, AC068279.3, PCBP2, OR6F1, RP11-848G14.2, NUS1P2, DRC11L, RP13-210D15.9,
FAM25A, TRGV3, SLC25A24P1, RP11-274B21.2, VWFP1, RP11-402G3.3, CAPN3, AC055876.1, ANKRD18CP, KRT18P60, CYP2G1P, UBE2Q2P11, RP1-172H20.4, RP11-440I14.4, UMOD, ENPP7P4, RP11-81A22.5, PRAC2, KRT8P46, ZNF705EP, NRN1L, RP11-12A20.11, TRGV4, RP11-506K19.1, RP13-228J13.10,
CTD-2007N20.1, AF001550.9, RP11-119J18.1, CEACAM20, RBBP4P2, IGKV1D-33, RP1-172N19.1, LRRC37A15P, BEND3P3, CACNA1S, AC012501.3, AKR1C8, POLDIP2, MYOT, AC092835.2, MAGEB17, HSFY2, FAM238A, FAM187B2P, UOX, MT1CP, IGKV3OR2-268, RBMY2AP, HMGN2P27, SLC6A21P,
ULK4P2, ORM1, HMGN2P20, KRT18P34, SERTM2, RP5-1065J22.4, XX-FW81066F1.2, ZP3RP, KRT8P47, MAFIP, CICP4, RP11-613H2.1, HSD3BP5, MRPL35P3, NDUFV2P1, RNASE2, RP13-210D15.4, IGKJ3, RP11-454P7.3, RP11-551L14.8, RP11-106M3.2, RP11-77K12.5, LILRA3, RNF126P1, DPYS
